# lysophospholipid transport (GO:0051977)

Organism: Mus musculus
Source: miEAA, GO Annotations indirect mature

microRNAs (1):
mmu-miR-34b-5p
